# DNA synthesis involved in DNA repair

Organism: Mus musculus
Source: Gene Ontology annotations
Aspect: biological process
Evidence codes: IBA biological aspect of ancestor; IEA electronic annotation; IMP mutant phenotype; ISO sequence orthology; ISS sequence or structural similarity; NAS non-traceable author statement

Synthesis of DNA that proceeds from the broken 3' single-strand DNA end and uses the homologous intact duplex as the template.

Genes annotated directly (9):
- Hrob (homologous recombination factor with OB-fold): involved in, ISS; IEA; ISO
- Pola1 (polymerase (DNA directed), alpha 1): involved in, IBA; ISO
- Pold1 (polymerase (DNA directed), delta 1, catalytic subunit): involved in, ISS; IEA; ISO
- Pold4 (polymerase (DNA-directed), delta 4): involved in, IEA; IBA
- Rrm1 (ribonucleotide reductase M1): involved in, NAS PMID:10716435; ISS; IEA; ISO
- Rrm2 (ribonucleotide reductase M2): involved in, ISS; IEA; ISO
- Rrm2b (ribonucleotide reductase M2 B (TP53 inducible)): involved in, NAS PMID:10716435; ISS; IEA; ISO
- Sirt1 (sirtuin 1): involved in, IMP PMID:17612497
- Wrnip1 (Werner helicase interacting protein 1): involved in, ISS; IBA; IEA; ISO

Genes annotated directly: involved in, IEA; ISO (4):
- Pole (polymerase (DNA directed), epsilon)
- Polh (polymerase (DNA directed), eta (RAD 30 related))
- Cdkn2d (cyclin dependent kinase inhibitor 2D)
- Wrn (Werner syndrome RecQ like helicase)

Complexes and other annotated entities (1):
- Ribonucleoside-diphosphate reductase RR1 complex, RRM2B variant: involved in, NAS PMID:10716435

Further genes annotated to more specific terms (6):
- Pold3 (polymerase (DNA-directed), delta 3, accessory subunit)
- Spata22 (spermatogenesis associated 22)
- Sycp1 (synaptonemal complex protein 1)
- Sycp3 (synaptonemal complex protein 3)
- Tex12 (testis expressed 12)
- Trex1 (three prime repair exonuclease 1)

Identifier: GO:0000731
Parent terms: is a DNA biosynthetic process; part of DNA repair
Child terms with annotated genes: meiotic DNA repair synthesis (4); DNA synthesis involved in UV-damage excision repair (2)
